Organism: Homo sapiens
Source: TransmiR v3, ChIP-seq

Level 1: binding at a predicted promoter (225):
hsa-let-7a-3, hsa-let-7b, hsa-let-7f-2, hsa-mir-101-1, hsa-mir-10392, hsa-mir-10394, hsa-mir-10396a, hsa-mir-10397, hsa-mir-10399, hsa-mir-10401, hsa-mir-10523, hsa-mir-10525, hsa-mir-106b, hsa-mir-10a, hsa-mir-1179, hsa-mir-1184-1, hsa-mir-1199, hsa-mir-1205, hsa-mir-1206, hsa-mir-1207, hsa-mir-12114, hsa-mir-12115, hsa-mir-12119, hsa-mir-12121, hsa-mir-12122,
hsa-mir-12127, hsa-mir-12128, hsa-mir-12129, hsa-mir-12130, hsa-mir-12132, hsa-mir-12133, hsa-mir-12135, hsa-mir-12136, hsa-mir-1225, hsa-mir-1231, hsa-mir-1234, hsa-mir-1243, hsa-mir-1268b, hsa-mir-128-1, hsa-mir-1285-2, hsa-mir-1286, hsa-mir-1288, hsa-mir-1302-10, hsa-mir-1302-2, hsa-mir-1302-3, hsa-mir-1302-9, hsa-mir-132, hsa-mir-1470, hsa-mir-1538, hsa-mir-15a,
hsa-mir-16-1, hsa-mir-185, hsa-mir-1976, hsa-mir-212, hsa-mir-219a-1, hsa-mir-2355, hsa-mir-2467, hsa-mir-25, hsa-mir-26b, hsa-mir-3085, hsa-mir-3117, hsa-mir-3134, hsa-mir-3143, hsa-mir-3174, hsa-mir-3178, hsa-mir-3180-1, hsa-mir-3180-2, hsa-mir-3180-3, hsa-mir-3180-4, hsa-mir-3180-5, hsa-mir-3188, hsa-mir-3190, hsa-mir-3195, hsa-mir-320b-1, hsa-mir-320e,
hsa-mir-338, hsa-mir-342, hsa-mir-34a, hsa-mir-3610, hsa-mir-3613, hsa-mir-3619, hsa-mir-3622a, hsa-mir-3648-1, hsa-mir-3648-2, hsa-mir-3649, hsa-mir-3650, hsa-mir-3661, hsa-mir-3662, hsa-mir-3665, hsa-mir-3671, hsa-mir-3675, hsa-mir-3678, hsa-mir-3714, hsa-mir-378i, hsa-mir-3908, hsa-mir-3913-1, hsa-mir-3913-2, hsa-mir-3919, hsa-mir-3921, hsa-mir-4295,
hsa-mir-4296, hsa-mir-4304, hsa-mir-4322, hsa-mir-4329, hsa-mir-4440, hsa-mir-4441, hsa-mir-4442, hsa-mir-4444-1, hsa-mir-4466, hsa-mir-4486, hsa-mir-4488, hsa-mir-449a, hsa-mir-449b, hsa-mir-449c, hsa-mir-4500, hsa-mir-4501, hsa-mir-4505, hsa-mir-4514, hsa-mir-4515, hsa-mir-4521, hsa-mir-4530, hsa-mir-4638, hsa-mir-4665, hsa-mir-4671, hsa-mir-4674,
hsa-mir-4677, hsa-mir-4692, hsa-mir-4698, hsa-mir-4726, hsa-mir-4734, hsa-mir-4737, hsa-mir-4746, hsa-mir-4753, hsa-mir-4754, hsa-mir-4763, hsa-mir-4765, hsa-mir-4785, hsa-mir-4794, hsa-mir-4797, hsa-mir-4800, hsa-mir-4804, hsa-mir-483, hsa-mir-5002, hsa-mir-5009, hsa-mir-5087, hsa-mir-5089, hsa-mir-5094, hsa-mir-5188, hsa-mir-5191, hsa-mir-548ak,
hsa-mir-548t, hsa-mir-551a, hsa-mir-5580, hsa-mir-5584, hsa-mir-563, hsa-mir-564, hsa-mir-568, hsa-mir-5684, hsa-mir-5692c-2, hsa-mir-5696, hsa-mir-5703, hsa-mir-5707, hsa-mir-5787, hsa-mir-579, hsa-mir-604, hsa-mir-605, hsa-mir-6083, hsa-mir-6089-1, hsa-mir-6090, hsa-mir-6129, hsa-mir-6132, hsa-mir-626, hsa-mir-6501, hsa-mir-6505, hsa-mir-6511a-2,
hsa-mir-6516, hsa-mir-6529, hsa-mir-657, hsa-mir-659, hsa-mir-663a, hsa-mir-664a, hsa-mir-6719, hsa-mir-6720, hsa-mir-6724-1, hsa-mir-6724-2, hsa-mir-6724-3, hsa-mir-6736, hsa-mir-6743, hsa-mir-6754, hsa-mir-6755, hsa-mir-6757, hsa-mir-6759, hsa-mir-6770-2, hsa-mir-6782, hsa-mir-6796, hsa-mir-6798, hsa-mir-6813, hsa-mir-6823, hsa-mir-6835, hsa-mir-6843,
hsa-mir-6859-2, hsa-mir-6883, hsa-mir-6886, hsa-mir-7-2, hsa-mir-7109, hsa-mir-7112, hsa-mir-7155, hsa-mir-718, hsa-mir-760, hsa-mir-766, hsa-mir-7844, hsa-mir-7845, hsa-mir-8057, hsa-mir-8075, hsa-mir-8078, hsa-mir-8082, hsa-mir-9-1, hsa-mir-9-2, hsa-mir-92b, hsa-mir-93, hsa-mir-938, hsa-mir-98, hsa-mir-9851, hsa-mir-9899, hsa-mir-9903

Level 2: binding at a promoter supported by high-throughput data (507):
hsa-mir-6864, hsa-mir-4688, hsa-mir-548c, hsa-mir-634, hsa-mir-3120, hsa-mir-567, hsa-mir-3176, hsa-mir-3615, hsa-mir-939, hsa-mir-149, hsa-mir-6816, hsa-mir-3121, hsa-mir-6804, hsa-mir-6822, hsa-mir-4787, hsa-mir-6859-1, hsa-mir-6821, hsa-mir-6786, hsa-mir-125a, hsa-mir-6848, hsa-mir-4669, hsa-mir-6784, hsa-mir-6852, hsa-mir-326, hsa-mir-30b,
hsa-mir-5088, hsa-mir-4762, hsa-mir-1284, hsa-mir-4281, hsa-mir-4784, hsa-mir-484, hsa-mir-1250, hsa-mir-3173, hsa-mir-6815, hsa-mir-5572, hsa-mir-941-3, hsa-mir-1910, hsa-mir-1294, hsa-mir-638, hsa-mir-20a, hsa-mir-762, hsa-mir-2909, hsa-mir-182, hsa-mir-6827, hsa-mir-32, hsa-mir-1825, hsa-mir-1255b-2, hsa-mir-4498, hsa-mir-641, hsa-mir-4641,
hsa-mir-4263, hsa-mir-3973, hsa-mir-5581, hsa-mir-4999, hsa-mir-550a-1, hsa-mir-4648, hsa-mir-608, hsa-mir-148a, hsa-mir-6874, hsa-mir-3116-1, hsa-mir-1229, hsa-mir-6728, hsa-mir-6751, hsa-mir-29b-2, hsa-mir-6803, hsa-mir-8055, hsa-mir-1204, hsa-mir-193a, hsa-mir-550a-3, hsa-mir-3163, hsa-mir-365b, hsa-mir-922, hsa-mir-4633, hsa-mir-6831, hsa-mir-3183,
hsa-mir-548s, hsa-mir-542, hsa-mir-6810, hsa-mir-1289-1, hsa-let-7i, hsa-mir-613, hsa-mir-6748, hsa-mir-4664, hsa-mir-3179-1, hsa-mir-5687, hsa-mir-183, hsa-mir-6858, hsa-mir-7161, hsa-mir-1244-1, hsa-mir-3941, hsa-mir-6799, hsa-mir-4644, hsa-mir-664b, hsa-mir-6814, hsa-mir-7974, hsa-mir-3198-1, hsa-mir-6075, hsa-mir-5690, hsa-mir-744, hsa-mir-4257,
hsa-mir-8072, hsa-mir-877, hsa-mir-4667, hsa-mir-6797, hsa-mir-555, hsa-mir-4723, hsa-mir-5091, hsa-mir-6779, hsa-mir-4745, hsa-mir-590, hsa-mir-4764, hsa-mir-6830, hsa-mir-548at, hsa-mir-6766, hsa-mir-5006, hsa-mir-191, hsa-mir-4755, hsa-mir-3691, hsa-mir-6882, hsa-mir-548j, hsa-mir-4292, hsa-mir-4722, hsa-mir-576, hsa-mir-6761, hsa-mir-6772,
hsa-mir-941-1, hsa-mir-3179-4, hsa-mir-5586, hsa-mir-3922, hsa-mir-7854, hsa-mir-607, hsa-mir-4721, hsa-mir-6776, hsa-mir-6778, hsa-mir-6862-1, hsa-mir-365a, hsa-mir-4749, hsa-mir-6855, hsa-mir-3680-1, hsa-mir-551b, hsa-mir-548k, hsa-mir-4653, hsa-mir-1226, hsa-mir-503, hsa-mir-4673, hsa-mir-4635, hsa-mir-153-2, hsa-mir-6506, hsa-mir-7107, hsa-mir-4326,
hsa-mir-3133, hsa-mir-24-2, hsa-mir-3202-1, hsa-mir-671, hsa-mir-562, hsa-mir-577, hsa-mir-27a, hsa-mir-6879, hsa-mir-6861, hsa-mir-4799, hsa-mir-8073, hsa-mir-5688, hsa-mir-4525, hsa-mir-658, hsa-mir-6717, hsa-mir-4523, hsa-mir-4729, hsa-mir-4469, hsa-mir-196a-1, hsa-mir-4707, hsa-mir-940, hsa-mir-130b, hsa-mir-6808, hsa-mir-8086, hsa-mir-6084,
hsa-mir-5001, hsa-mir-33b, hsa-mir-3115, hsa-mir-6783, hsa-mir-6845, hsa-mir-5585, hsa-mir-3657, hsa-mir-6866, hsa-mir-4666a, hsa-mir-4796, hsa-mir-6794, hsa-mir-6774, hsa-mir-937, hsa-mir-4480, hsa-mir-4427, hsa-mir-7706, hsa-mir-30d, hsa-mir-6837, hsa-mir-4663, hsa-mir-3155a, hsa-mir-640, hsa-mir-6740, hsa-mir-7855, hsa-mir-450a-1, hsa-mir-4786,
hsa-mir-4504, hsa-mir-4424, hsa-mir-6892, hsa-mir-378g, hsa-mir-346, hsa-mir-630, hsa-mir-548aq, hsa-mir-33a, hsa-mir-140, hsa-mir-6840, hsa-mir-3191, hsa-mir-6762, hsa-mir-4779, hsa-mir-6780a, hsa-mir-637, hsa-mir-6807, hsa-mir-7705, hsa-mir-6789, hsa-mir-1271, hsa-mir-6791, hsa-mir-1200, hsa-mir-1281, hsa-mir-2861, hsa-mir-4306, hsa-mir-4724,
hsa-mir-4725, hsa-mir-1285-1, hsa-mir-6793, hsa-mir-23a, hsa-mir-3940, hsa-mir-7114, hsa-mir-31, hsa-mir-4730, hsa-mir-4285, hsa-mir-5090, hsa-mir-4684, hsa-mir-4434, hsa-mir-548ar, hsa-mir-96, hsa-mir-1180, hsa-mir-4654, hsa-mir-4470, hsa-mir-4774, hsa-mir-3199-2, hsa-mir-1305, hsa-mir-3138, hsa-mir-648, hsa-mir-7111, hsa-mir-4323, hsa-mir-3139,
hsa-mir-6726, hsa-mir-6125, hsa-mir-5010, hsa-mir-556, hsa-mir-4658, hsa-mir-92a-1, hsa-mir-3200, hsa-mir-6818, hsa-let-7e, hsa-mir-30c-1, hsa-mir-3609, hsa-mir-548h-3, hsa-mir-29c, hsa-mir-6802, hsa-mir-7976, hsa-mir-941-2, hsa-mir-4655, hsa-mir-6513, hsa-mir-3935, hsa-mir-3909, hsa-mir-151a, hsa-mir-3128, hsa-mir-1469, hsa-mir-3161, hsa-mir-3938,
hsa-mir-6511b-2, hsa-mir-5692b, hsa-mir-1182, hsa-mir-6850, hsa-mir-4761, hsa-mir-4744, hsa-mir-624, hsa-let-7f-1, hsa-mir-6862-2, hsa-mir-339, hsa-mir-6746, hsa-mir-4758, hsa-mir-3653, hsa-mir-583, hsa-mir-6832, hsa-mir-616, hsa-mir-3692, hsa-mir-6825, hsa-mir-548d-1, hsa-mir-18a, hsa-mir-4672, hsa-mir-625, hsa-mir-5699, hsa-mir-6504, hsa-mir-378d-2,
hsa-mir-425, hsa-mir-6508, hsa-mir-4681, hsa-mir-6856, hsa-mir-4676, hsa-mir-6819, hsa-mir-3926-1, hsa-mir-4747, hsa-mir-6889, hsa-mir-6869, hsa-let-7a-1, hsa-mir-3150a, hsa-mir-1343, hsa-mir-3125, hsa-mir-4700, hsa-mir-181d, hsa-mir-6801, hsa-mir-609, hsa-let-7d, hsa-mir-595, hsa-mir-6763, hsa-mir-578, hsa-mir-3181, hsa-mir-1908, hsa-mir-620,
hsa-mir-4668, hsa-mir-4422, hsa-mir-218-2, hsa-mir-6745, hsa-mir-6514, hsa-mir-26a-2, hsa-mir-4428, hsa-mir-6515, hsa-mir-3944, hsa-mir-378a, hsa-mir-6768, hsa-mir-7106, hsa-mir-7150, hsa-mir-6511a-1, hsa-mir-612, hsa-mir-3684, hsa-mir-941-4, hsa-mir-6764, hsa-mir-548b, hsa-let-7g, hsa-mir-3135a, hsa-mir-4254, hsa-mir-1913, hsa-mir-6781, hsa-mir-7-1,
hsa-mir-4766, hsa-mir-181c, hsa-mir-6511b-1, hsa-mir-1276, hsa-mir-548ac, hsa-mir-586, hsa-mir-1278, hsa-mir-4485, hsa-mir-6775, hsa-mir-6893, hsa-mir-558, hsa-mir-4452, hsa-mir-4748, hsa-mir-636, hsa-mir-4448, hsa-mir-943, hsa-mir-600, hsa-mir-4449, hsa-mir-6865, hsa-mir-4738, hsa-mir-4714, hsa-mir-548as, hsa-mir-6859-3, hsa-mir-103a-2, hsa-mir-621,
hsa-mir-3936, hsa-mir-4775, hsa-mir-550a-2, hsa-mir-3917, hsa-mir-4315-1, hsa-mir-17, hsa-mir-591, hsa-mir-4519, hsa-mir-635, hsa-mir-3616, hsa-mir-19a, hsa-mir-6777, hsa-mir-1256, hsa-mir-1273c, hsa-mir-6770-3, hsa-mir-548a-3, hsa-mir-30e, hsa-mir-6881, hsa-mir-5695, hsa-mir-1273d, hsa-mir-6734, hsa-mir-3975, hsa-mir-5000, hsa-mir-6853, hsa-mir-3939,
hsa-mir-5008, hsa-mir-4680, hsa-mir-6079, hsa-mir-4741, hsa-mir-941-5, hsa-mir-4782, hsa-mir-3164, hsa-mir-103a-1, hsa-mir-99b, hsa-mir-1302-11, hsa-mir-1303, hsa-mir-6727, hsa-mir-4315-2, hsa-mir-3162, hsa-mir-6124, hsa-mir-6844, hsa-mir-8064, hsa-mir-301b, hsa-mir-1306, hsa-mir-7108, hsa-mir-585, hsa-mir-6512, hsa-mir-210, hsa-mir-4467, hsa-mir-3658,
hsa-mir-6509, hsa-mir-3677, hsa-mir-6770-1, hsa-mir-5003, hsa-mir-491, hsa-mir-3614, hsa-mir-4651, hsa-mir-566, hsa-mir-1258, hsa-mir-4637, hsa-mir-4685, hsa-mir-3177, hsa-mir-1537, hsa-mir-4659a, hsa-mir-3170, hsa-mir-5706, hsa-mir-647, hsa-mir-3680-2, hsa-mir-6888, hsa-mir-6739, hsa-mir-340, hsa-mir-5194, hsa-mir-1238, hsa-mir-3132, hsa-mir-1914,
hsa-mir-3666, hsa-mir-22, hsa-mir-4777, hsa-mir-7152, hsa-mir-107, hsa-mir-6070, hsa-mir-6732, hsa-mir-4511, hsa-mir-3137, hsa-mir-652, hsa-mir-450b, hsa-mir-450a-2, hsa-mir-1909, hsa-mir-4647, hsa-mir-6838, hsa-mir-619, hsa-mir-424, hsa-mir-8085, hsa-mir-6767, hsa-mir-4640, hsa-mir-4639, hsa-mir-3960, hsa-mir-765, hsa-mir-6829, hsa-mir-19b-1,
hsa-mir-1296, hsa-mir-218-1, hsa-mir-1227, hsa-mir-3978, hsa-mir-6824, hsa-mir-1293, hsa-mir-6871, hsa-mir-3127, hsa-mir-3618, hsa-mir-4720, hsa-mir-548aa-2, hsa-mir-4657, hsa-mir-3659, hsa-mir-193b, hsa-mir-345, hsa-mir-6836, hsa-mir-3620, hsa-mir-1237, hsa-mir-6741, hsa-mir-6742, hsa-mir-1292, hsa-mir-6769a, hsa-mir-4308, hsa-mir-548n, hsa-mir-5192,
hsa-mir-6756, hsa-mir-6849, hsa-mir-5096, hsa-mir-5587, hsa-mir-5582, hsa-mir-3605, hsa-mir-601

Transcription factor: GTF3C1 (general transcription factor IIIC subunit 1)
